# TG(16:1(9Z)/18:3(6Z,9Z,12Z)/18:3(9Z,12Z,15Z))

Organism: Homo sapiens
Source: Harmonizome dataset HMDB Metabolites of Enzymes
Set type: metabolite
Association: protein-metabolite associations by manual literature curation
Measurement: association by literature curation

Genes (34):
MOGAT1 APOE DGAT1 APOC3 PNLIPRP2 CD36 PNLIPRP1 MOGAT2 MGLL APOA1 CPT2 LIPC P4HB LPL MTTP CEL PNPLA4 MOGAT3 CPT1B APOA4 PNLIP CETP LIPF APOA5 SLC27A1
PNPLA3 CPT1A APOB LIPA DGAT2 LIPE CES1 PLB1 LIPG

Link: http://www.hmdb.ca/metabolites/HMDB48780
